Organism: Homo sapiens
Source: miEAA, GO Annotations indirect mature

microRNAs (79):
- hsa-miR-1262
- hsa-miR-1273h-5p
- hsa-miR-128-3p
- hsa-miR-1288-5p
- hsa-miR-1304-5p
- hsa-miR-149-3p
- hsa-miR-16-5p
- hsa-miR-1827
- hsa-miR-1910-3p
- hsa-miR-216a-3p
- hsa-miR-2467-3p
- hsa-miR-30b-3p
- hsa-miR-30c-1-3p
- hsa-miR-30c-2-3p
- hsa-miR-3122
- hsa-miR-3135a
- hsa-miR-3612
- hsa-miR-3613-3p
- hsa-miR-3614-5p
- hsa-miR-3672
- hsa-miR-3681-3p
- hsa-miR-3689a-3p
- hsa-miR-3689b-3p
- hsa-miR-3689c
- hsa-miR-371a-5p
- hsa-miR-371b-5p
- hsa-miR-372-5p
- hsa-miR-373-5p
- hsa-miR-377-5p
- hsa-miR-383-3p
- hsa-miR-3913-5p
- hsa-miR-4257
- hsa-miR-450a-1-3p
- hsa-miR-4537
- hsa-miR-455-3p
- hsa-miR-4701-3p
- hsa-miR-4728-5p
- hsa-miR-4761-5p
- hsa-miR-5008-5p
- hsa-miR-508-5p
- hsa-miR-541-3p
- hsa-miR-542-3p
- hsa-miR-602
- hsa-miR-6086
- hsa-miR-6089
- hsa-miR-616-5p
- hsa-miR-642a-3p
- hsa-miR-642b-3p
- hsa-miR-6499-3p
- hsa-miR-650
- hsa-miR-6500-3p
- hsa-miR-6510-3p
- hsa-miR-6511a-5p
- hsa-miR-6512-3p
- hsa-miR-6513-5p
- hsa-miR-6516-5p
- hsa-miR-654-5p
- hsa-miR-661
- hsa-miR-6720-5p
- hsa-miR-6721-5p
- hsa-miR-6736-5p
- hsa-miR-6742-3p
- hsa-miR-6765-5p
- hsa-miR-6776-5p
- hsa-miR-6779-5p
- hsa-miR-6780a-5p
- hsa-miR-6785-5p
- hsa-miR-6788-5p
- hsa-miR-6799-5p
- hsa-miR-6800-5p
- hsa-miR-6849-3p
- hsa-miR-6864-3p
- hsa-miR-6883-5p
- hsa-miR-7106-5p
- hsa-miR-766-3p
- hsa-miR-7977
- hsa-miR-873-3p
- hsa-miR-887-5p
- hsa-miR-92a-3p

microRNA set: protein insertion into mitochondrial membrane (GO:0051204)
